Gene set: striated muscle cell differentiation
Species: Danio rerio
Database: FishEnrichr library Phenotype GeneRIF
Set type: genes linked to the term through PubMed papers that mention both

Genes (9):
- dyrk2 (dual specificity tyrosine phosphorylation regulated kinase 2)
- isl1a (ISL LIM homeobox 1a)
- kif5ba (kinesin family member 5B, a)
- nkx2-5 (NK2 homeobox 5)
- nkx2.7 (NK2 transcription factor related 7)
- nr2f1a (nuclear receptor subfamily 2, group F, member 1a)
- qkia (QKI, KH domain containing, RNA binding a)
- tbx5a (T-box transcription factor 5a)
- tpm3 (tropomyosin 3)
